# CSF1R (colony stimulating factor 1 receptor)

Organism: Homo sapiens
Source: KEA3, ARCHS4.coexp library
Content: genes co-expressed with the kinase across public RNA-seq samples

Co-expressed genes (300):
BHLHE41 HLA-DMB ADORA3 CCR5 RELT PREX1 GMIP PLEKHO2 ITGAM ZNF710 TPP1 CLEC7A FLVCR2 IL13RA1 PALD1 DOCK10 PLA2G7 SLCO2B1 SRGAP2 OSCAR FGD2 NAGA MS4A4A CTSB THEMIS2
LHFPL2 LILRB1 TBXAS1 CX3CR1 SYK ARHGAP26 TLR1 PIK3R5 ARAP1 ARRB2 CLEC5A GAA CXCL16 GRN UNC93B1 GNAI2 MMP9 TREM2 ZMYND15 NPC2 SH3BP2 FPR3 TLR2 TLR4 CD4
CYTH4 NAIP AIF1 SIRPB2 CD84 RIN3 TLR8 MGAT1 PI4K2A STAB1 MAN2B1 RAB7B LILRB3 ENG CPVL RNASET2 OGFRL1 MRC1 PARVG ABCD1 TYROBP PTPN6 ABR P2RY12 ADAM28
DOCK2 CD180 FUCA1 ZNF385A FCER1G TFEC CYFIP1 A2M RHBDF2 HLA-DRA C1QA KCNQ1 SH3BP1 CD300C MKNK1 C1QB RGL1 FCGR2C LCP2 CD68 SIGLEC8 APOBR MAFB PFKFB3 EFHD2
INPP5D DENND3 TMIGD3 ARHGAP4 LILRA6 HLA-DPA1 C3 WDFY4 SIGLEC9 C3AR1 OLR1 AMPD3 CLEC10A SLC43A2 KCTD12 SLC37A2 RHOG LILRB2 LGALS9 OLFML2B CD86 SIGLEC1 PLD3 SFMBT2 HLA-DPB1
SPP1 CD163 MPEG1 SIPA1 FERMT3 TCIRG1 LRRC25 KCNK13 FCGR3A ST6GAL1 PSAP JDP2 NINJ1 CHST11 PTPRE GPX1 PTAFR CD53 FOLR2 LY86 CTSS PPM1M SLC36A1 KIAA0930 CTSD
PILRA PLAUR MYO1F IL6R HCK CIITA SIGLEC7 TTC7A TNFRSF1B FCGRT FTL EPB41L3 HLX LACC1 CCR1 CMKLR1 ADA2 NRROS CD163L1 GM2A IFNGR2 RAPGEF1 FCGR1A LAPTM5 LPCAT2
ACP5 NLRC4 HAVCR2 LYN RNASE6 LILRA1 CSF2RA SRC CTSZ PLEKHO1 TNFSF13 SLC49A3 NCF4 LAT2 SLC11A1 METRNL HLA-DQB1 SIRPA ARHGAP30 ITPR2 IFI30 FGR IGSF6 NPL WDR81
ARHGAP31 PIK3AP1 FKBP15 MSR1 MERTK ATP6V1B2 ADAP2 APOE TMEM86A DOCK4 VASH1 CAPG IFNGR1 SH3TC1 TLR7 CYBB HMOX1 HLA-DMA TYMP HLA-DRB3 IL10RA CD209 SORL1 LGMN SGK1
FCGR1BP SLC31A2 RASSF4 SIGLEC10 C1QC ALOX5 SIGLEC14 NCF2 GPR84 PLCB2 LILRB5 MS4A7 LAIR1 TMEM106A ITGB2 VSIG4 CD83 CREG1 CD300LB EMILIN2 GPR34 HCLS1 SLC15A3 IRAK3 IRF5
CD14 HK3 FCGR2B NAGK IL17RA AP1B1 GRB2 SLC2A5 ARHGAP27 LILRB4 EHBP1L1 PLXDC2 PLD4 SLC7A7 MYO9B GNS ITGAX DENND4B PPP1R18 CD302 AOAH RASGEF1C RPS6KA1 HLA-DRB4 ADGRE2
MS4A6A CYBA APBB1IP FGL2 SLAMF8 TRPM2 ADCY7 CEBPB HLA-DRB1 RNF130 MICAL1 DOCK8 CARD9 C5AR1 CTSH PTPRJ CD74 FMNL3 PADI2 CNPY3 SMAP2 SPI1 SH2B3 FMNL1 PRKCD
